Organism: Sus scrofa
Source: miEAA, miRBase Chromosomes mature

microRNAs (1):
ssc-miR-1388

microRNA set: Chromosome UScaf4148
